# mmu-miR-105

Organism: Mus musculus
Source: DIANA-TarBase v9

Targets supported by HITS-CLIP (55):
- Bmp2k (BMP2 inducible kinase)
- Golt1b (golgi transport 1B)
- Map4k4 (mitogen-activated protein kinase kinase kinase kinase 4)
- Emc6 (ER membrane protein complex subunit 6)
- Zfp568 (zinc finger protein 568)
- Dgka (diacylglycerol kinase, alpha)
- Trp53inp1 (transformation related protein 53 inducible nuclear protein 1)
- Dcaf12 (DDB1 and CUL4 associated factor 12)
- Pla2g15 (phospholipase A2, group XV)
- Trip12 (thyroid hormone receptor interactor 12)
- Azin1 (antizyme inhibitor 1)
- Esco2 (establishment of sister chromatid cohesion N-acetyltransferase 2)
- Nup210 (nucleoporin 210)
- Sco2 (SCO2 cytochrome c oxidase assembly protein)
- Stam2 (signal transducing adaptor molecule (SH3 domain and ITAM motif) 2)
- Mllt6 (myeloid/lymphoid or mixed-lineage leukemia; translocated to, 6)
- Tbc1d10c (TBC1 domain family, member 10c)
- Sdhd (succinate dehydrogenase complex, subunit D, integral membrane protein)
- Hsp90ab1 (heat shock protein 90 alpha (cytosolic), class B member 1)
- F2r (coagulation factor II thrombin receptor)
- Rad21 (RAD21 cohesin complex component)
- Uqcc1 (ubiquinol-cytochrome c reductase complex assembly factor 1)
- Itpkb (inositol 1,4,5-trisphosphate 3-kinase B)
- Tymp (thymidine phosphorylase)
- Rpsa (ribosomal protein SA)
- Cish (cytokine inducible SH2-containing protein)
- Sf3b1 (splicing factor 3b, subunit 1)
- Kat6a (K(lysine) acetyltransferase 6A)
- Rnft1 (ring finger protein, transmembrane 1)
- Rpl4 (ribosomal protein L4)
- Kit (Kit proto-oncogene receptor tyrosine kinase)
- Zranb3 (zinc finger, RAN-binding domain containing 3)
- Wdsub1 (WD repeat, SAM and U-box domain containing 1)
- Ddit4 (DNA-damage-inducible transcript 4)
- Ssb (small RNA binding exonuclease protection factor La)
- Brd4 (bromodomain containing 4)
- Mtmr4 (myotubularin related protein 4)
- Rtn4 (reticulon 4)
- Atf4 (activating transcription factor 4)
- mt-Co1 (cytochrome c oxidase I, mitochondrial)
- Alg9 (ALG9 alpha-1,2-mannosyltransferase)
- Vcpip1 (valosin containing protein (p97)/p47 complex interacting protein 1)
- Clock (clock circadian regulator)
- Cpsf6 (cleavage and polyadenylation specific factor 6)
- Actb (actin, beta)
- U2af2 (U2 small nuclear ribonucleoprotein auxiliary factor (U2AF) 2)
- Csnk1a1 (casein kinase 1, alpha 1)
- Tbc1d15 (TBC1 domain family, member 15)
- Tcirg1 (T cell, immune regulator 1, ATPase, H+ transporting, lysosomal V0 protein A3)
- Enc1 (ectodermal-neural cortex 1)
- Zeb1 (zinc finger E-box binding homeobox 1)
- Cops2 (COP9 signalosome subunit 2)
- Nucleolin (nucleolin multifunctional protein)
- Tnfaip1 (tumor necrosis factor, alpha-induced protein 1 (endothelial))
- Alkbh5 (alkB homolog 5, RNA demethylase)
